Relations of Homo sapiens OR52P1 in curated interaction databases, through Pathway Commons

OR52P1 interacts with NR3C1 (BioGRID) [PMID 31182584].